Organism: Homo sapiens
Source: Harmonizome dataset GO Molecular Function Annotations 2025
Set type: molecular function
Association: gene-molecular function associations from curated gene annotations
Measurement: association by literature curation

Genes (39):
GARS1, VARS2, TARS2, EARS2, RARS2, SARS2, LARS2, RARS1, KARS1, WARS2, NARS1, MARS2, DTD1, DARS1, FARSB, SARS1, YARS2, LRRC47, PARS2, TARS1, LARS1, WARS1, VARS1, TARS3, AARS1,
IARS2, NARS2, MARS1, FARSA, QARS1, AARS2, EPRS1, IARS1, HARS1, YARS1, CARS1, DARS2, FARS2, CARS2

Set: aminoacyl-tRNA ligase activity
Catalysis of the formation of aminoacyl-tRNA from ATP, amino acid, and tRNA with the release of diphosphate and AMP. (Gene Ontology, GO_0004812)
Link: http://amigo.geneontology.org/amigo/term/GO:0004812
